# PMC2840217__F9

Organism: Homo sapiens
Source: Harmonizome dataset PFOCR Pathway Figure Associations 2024
Set type: pathway
Association: protein-pathway associations extracted from figures in published literature
Measurement: association by literature curation

Parkinson's disease (PD)-related gene pathway in response to MG132, methylmercury (MeHg), and cadmium (Cd) in MEF cells (Pathway Figure Optical Character Recognition, )

Genes (25):
- SNCA (synuclein alpha)
- UBL3 (ubiquitin like 3)
- STX1A (syntaxin 1A)
- INS (insulin)
- CASP9 (caspase 9)
- UCHL1 (ubiquitin C-terminal hydrolase L1)
- USP29 (ubiquitin specific peptidase 29)
- UBE2C (ubiquitin conjugating enzyme E2 C)
- CASP1 (caspase 1)
- PACRG (parkin coregulated)
- SNCAIP (synuclein alpha interacting protein)
- UBE2J1 (ubiquitin conjugating enzyme E2 J1)
- BTRC (beta-transducin repeat containing E3 ubiquitin protein ligase)
- USP7 (ubiquitin specific peptidase 7)
- USP26 (ubiquitin specific peptidase 26)
- MAPT (microtubule associated protein tau)
- PARK7 (Parkinsonism associated deglycase)
- USP2 (ubiquitin specific peptidase 2)
- ARIH2 (ariadne RBR E3 ubiquitin protein ligase 2)
- UBAP1 (ubiquitin associated protein 1)
- USP38 (ubiquitin specific peptidase 38)
- ARIH1 (ariadne RBR E3 ubiquitin protein ligase 1)
- CASP3 (caspase 3)
- GPR37 (G protein-coupled receptor 37)
- USP21 (ubiquitin specific peptidase 21)

Study: PMC2840217
Link: https://pfocr.wikipathways.org/figures/PMC2840217__F9.html
